Compound: PD228961
Species: Homo sapiens
Database: Probes & Drugs

Targets (7):
- ADRB2 (adrenoceptor beta 2): biochemical pActivity 7.7
- ALDH1A1 (aldehyde dehydrogenase 1 family member A1): biochemical pActivity 4.55
- HPGD (15-hydroxyprostaglandin dehydrogenase): biochemical pActivity 4.55
- IMPA1 (inositol monophosphatase 1): biochemical pActivity 5.0
- KDM4E (lysine demethylase 4E): biochemical pActivity 4.55
- KMT2A (lysine methyltransferase 2A): biochemical pActivity 4.75
- MEN1 (menin 1): biochemical pActivity 4.75
